SMN complex
Arabidopsis thaliana, Gene Ontology annotations

A protein complex that contains the survival motor neuron (SMN) protein and at least eight additional integral components, including the Gemin2-8 and Unrip proteins; the complex is found in the cytoplasm and in nuclear Gems, and is involved in spliceosomal snRNP assembly in the cytoplasm and in pre-mRNA splicing in the nucleus.

Identifier: GO:0032797
Synonyms: SMN core complex; survival motor neuron complex
Parent terms: is a Sm-like protein family complex; part of SMN-Sm protein complex
Aspect: cellular component
Evidence codes: IBA biological aspect of ancestor

Genes annotated directly: part of, IBA (6):
AT3G03970, AT1G54385, AT1G52730, AT1G15470, AT2G42510, AT3G15610
